# regulation of multicellular organismal process

Organism: Danio rerio
Source: Gene Ontology annotations
Aspect: biological process
Further genes annotated only to more specific terms: 582
Evidence codes: IEA electronic annotation

Any process that modulates the frequency, rate or extent of a multicellular organismal process, the processes pertinent to the function of a multicellular organism above the cellular level; includes the integrated processes of tissues and organs.

Genes annotated directly: involved in, IEA (14):
- robo2 (roundabout, axon guidance receptor, homolog 2 (Drosophila))
- vegfab (vascular endothelial growth factor Ab)
- vegfaa (vascular endothelial growth factor Aa)
- dicer1 (dicer 1, ribonuclease III)
- pgfb (placental growth factor b)
- robo3 (roundabout, axon guidance receptor, homolog 3 (Drosophila))
- zgc:77784 (zgc:77784)
- nptna (neuroplastin a)
- prdm1b (PR domain containing 1b, with ZNF domain)
- sirt1 (sirtuin 1)
- robo1 (roundabout, axon guidance receptor, homolog 1 (Drosophila))
- dusp10 (dual specificity phosphatase 10)
- sirt2 (sirtuin 2 (silent mating type information regulation 2, homolog) 2 (S. cerevisiae))
- fat4 (FAT atypical cadherin 4)

Identifier: GO:0051239
Parent terms: is a regulation of biological process
Regulates: regulates multicellular organismal process
Child terms with annotated genes: regulation of cytokine production (65); regulation of very-low-density lipoprotein particle remodeling (1); regulation of lipoprotein particle clearance (1); regulation of somitogenesis (2); regulation of ossification (23); regulation of tissue remodeling (7); regulation of multicellular organism growth (4); regulation of fusion of sperm to egg plasma membrane (2); regulation of respiratory gaseous exchange (2); regulation of system process (111); regulation of organ growth (12); regulation of behavior (21); regulation of coagulation (19); regulation of cell activation (63); positive regulation of multicellular organismal process (197); negative regulation of multicellular organismal process (105); regulation of morphogenesis of a branching structure (2); regulation of chylomicron remodeling (1); regulation of vitellogenesis (1); regulation of fear response (1); regulation of oogenesis (6); regulation of determination of dorsal identity (1); regulation of multicellular organismal development (315); regulation of stem cell population maintenance (4)
